Organism: Rattus norvegicus
Source: Rat Genome Database, Mammalian Phenotype annotations

Genes whose perturbation gives this phenotype (2):
- Rab38 (RAB38, member RAS oncogene family): PMID:28438206
- Lrrk2 (leucine-rich repeat kinase 2): PMID:24465451

Phenotype: enlarged alveolar lamellar bodies
increased size of the specialized secretory organelles found in the cytoplasm of type II pneumocytes and involved in the synthesis, secretion, and reutilization of pulmonary surfactant
Identifier: MP:0010815
Synonyms: increased alveolar lamellar body size
Parent terms: is a abnormal alveolar lamellar body morphology
